Organism: Mus musculus
Source: Gene Ontology annotations
Aspect: molecular function
Evidence codes: IBA biological aspect of ancestor; IDA direct assay; IEA electronic annotation; IMP mutant phenotype; ISO sequence orthology; ISS sequence or structural similarity

Genes annotated directly (13):
- Map2k1: enables, IEA
- Agap2 (ArfGAP with GTPase domain, ankyrin repeat and PH domain 2): enables, ISO; IEA
- Hmgb1 (high mobility group box 1): enables, IDA PMID:7741753
- Spdya (speedy/RINGO cell cycle regulator family, member A): enables, IDA (part of positive regulation of protein kinase activity; has input Cdk2) PMID:28031483; IEA; ISO
- Ajuba (ajuba LIM protein): enables, IMP (part of positive regulation of canonical NF-kappaB signal transduction) PMID:15870274
- Gprc5b (G protein-coupled receptor, family C, group 5, member B): enables, ISO; IBA; IEA
- Rgcc (regulator of cell cycle): enables, IBA; IEA; ISO; ISO PMID:11687586
- Epo (erythropoietin): enables, IDA PMID:21095239; IBA
- Tom1l1 (target of myb1-like 1 (chicken)): enables, IDA PMID:11711534
- Pik3ca (phosphatidylinositol-4,5-bisphosphate 3-kinase catalytic subunit alpha): enables, IDA PMID:21047779
- Ccnq (cyclin Q): enables, IDA (has input Cdk10) PMID:24218572
- Stk11: enables, IMP PMID:16308421; IDA PMID:17482548; IEA; IBA; 1 more
- Dusp19 (dual specificity phosphatase 19): enables, IDA PMID:11959862

Genes annotated directly: enables, IEA; ISO (4):
- Wnt11 (WNT family member 11)
- Wnk1
- Insr (insulin receptor)
- Pde8a (phosphodiesterase 8A)

Genes annotated directly: enables, ISS; IEA; ISO (7):
- Nek9
- Rheb (Ras homolog enriched in brain)
- Map3k20
- Strada
- Nckap1l (NCK associated protein 1 like)
- Mt3 (metallothionein 3)
- Cab39 (calcium binding protein 39)

Genes annotated directly: enables, ISO (7):
Prkag2 Fgf13 Rptor Daxx Prkra Taok1 Mapk8ip2

Genes annotated directly: enables, IBA (12):
- Cimap3 (ciliary microtubule associated protein 3)
- Gprc5a (G protein-coupled receptor, family C, group 5, member A)
- Gprc5c (G protein-coupled receptor, family C, group 5, member C)
- Gprc5d (G protein-coupled receptor, family C, group 5, member D)
- Mob1a
- Mob1b
- Mob2
- Mob3a
- Mob3b
- Mob3c
- Rplp1 (ribosomal protein lateral stalk subunit P1)
- Rplp1rt (ribosomal protein lateral stalk subunit P1, retrotransposed)

Further genes annotated to more specific terms (112):
Tcl1b1, Ereg, Als2, Agrn, Ccnd3, Ccdc88a, Tcl1b3, Fam20a, Axin1, Ccny, Afap1l2, P2rx7, Samd15, Cdk5r1, Hbegf, Ghrl, Etaa1, Cab39l, Abi1, Atg13, Nbn, Stap1, Dele1, Lgals9, Cks1b,
Angpt4, Egf, Mlst8, Iqgap1, Calm3, Ccnt1, Abl1, Ccl5, Bmp7, Cnot12, Gdf2, Alkal2, Ltk, Sav1, Mnat1, Tcl1, Ccnk, Map2k2, Efnb2, Acsl1, Tcl1b2, Cks2, Adipoq, Grem1, Rhebl1,
Tab1, Rictor, Ccnd2, Spry2, Topbp1, Btc, Dgkq, Erbb3, Calm1, Pak2, Cd40lg, Mtcp1, Map3k13, Vegfa, Parp8, Bmp2, Tpx2, Grm5, Parp16, Rad50, Egfr, Ccnt2, Igf1, Il6st, Mstn,
Irgm2, Ltf, Igf2, Cd24a, Slc27a1, Mapre3, Calm2, Ngf, Ghr, Ercc6, Stradb, Map3k12, Gcn1, Cdk5r2, Bmp4, Ccnyl1, Irgm1, Parp6, Nrg1, Ddx3x, Fermt2, Dazap2, Tcl1b5, Tcl1b4, Alk,
Areg, Ccnb1, Tgfb1, Prkcd, Ccnd1, Dab2ip, Tex24, Dbf4, Htr2a, Pim1, Alkal1, Igtp

GO term: protein kinase activator activity
Binds to and increases the activity of a protein kinase, an enzyme which phosphorylates a protein.
Identifier: GO:0030295
Parent terms: is a kinase activator activity; is a protein kinase regulator activity
Child terms with annotated genes: protein tyrosine kinase activator activity (35); protein serine/threonine kinase activator activity (87)
